Osteochondrodysplasias
Homo sapiens, Enrichr library DisGeNET

Set type: genes associated with a disease
Resource: https://www.disgenet.org

Genes (151):
ABCC9, ACAN, ACP5, ACTB, ACTG1, ADAMTSL2, AFF4, AKT1, ALDH3A2, ALG9, ALPL, AMER1, ANKH, ATF2, B3GALT6, B3GAT3, B4GALT7, BCL2, BGLAP, BMP2, BMPR1A, BMPR1B, CCN6, CEP120, CHST1,
COL10A1, COL11A1, COL11A2, COL2A1, COL9A1, COL9A2, COMP, CREBBP, CTSA, CTSK, DCHS1, DLL3, DMP1, DYM, DYNC2H1, DYNC2I1, DYNC2I2, DYNC2LI1, EBP, EGFR, ENPP1, ERF, FAT4, FGD3, FGFR2,
FGFR3, FLNA, FLNB, FLT1, FST, GALNS, GDF5, GH1, GJA1, GLB1, GLI3, GNAS, HSPA9, HSPG2, IDUA, IFT140, IFT172, IFT80, IGF1, IHH, KCNJ8, KDR, KIF22, LEMD3, LIFR,
LMX1B, MAB21L2, MAPK1, MATN3, MPEG1, NEK1, NEU1, NLRC4, NLRP3, NOTCH2, NPPC, NPR2, NTRK1, P4HB, PAPSS2, PDE4D, PDGFRA, PEX1, PEX10, PEX11B, PEX12, PEX13, PEX14, PEX16, PEX19,
PEX2, PEX26, PEX3, PEX5, PEX6, PEX7, PGM3, PHYH, POLR1C, POLR1D, POP1, PTEN, PTH1R, PTHLH, RECQL4, RMRP, ROR2, RPS27, RUNX2, SBDS, SCD, SEC23A, SEC24D, SF3B4, SH3PXD2B,
SHOX, SKAP1-AS2, SLC13A1, SLC26A2, SLC35A3, SLC35D1, SLC39A13, SOST, SOX9, STAT1, TAPT1, TCOF1, TGFB2, TGFBR1, THRA, TMEM216, TRAPPC2, TRAPPC2B, TREM2, TRPS1, TRPV4, TTC21B, TTK, TYROBP, VEGFA,
WDR19
